MP_ABNORMAL_SKELETAL_MUSCLE_SATELLITE_CELL_PROLIFERATION
Mus musculus, MSigDB 2026.2.Mm, Mammalian Phenotype Ontology

anomaly in the ability of the elongated, spindle-shaped cells located between the basal lamina and the plasmalemma of a muscle fiber to undergo expansion by cell division, usually triggered by injury or disease; these cells are mostly quiescent, but upon activation they divide to produce cells that generate new muscle fibers

Exact source: MP:0009410

Members (8):
R3hdml Pomgnt1 Foxj3 Dmd Il6 Myf5 Cd163 2310065F04Rik
